Organism: Rattus norvegicus
Source: Alliance of Genome Resources disease annotations
Evidence codes: IEA electronic annotation

Associated genes (1):
- Col4a5 (collagen type IV alpha 5 chain): implicated via orthology, IEA based on COL4A5 (Hsa), Col4a5 (Mmu)

Disease: X-linked Alport syndrome
An Alport syndrome that has material basis in mutation in the gene encoding the alpha-5 chain of basement membrane collagen type IV (COL4A5).
Identifier: DOID:0110034
Synonyms: ALPORT SYNDROME 1; ALPORT SYNDROME 1, X-LINKED RECESSIVE; ATS; ATS1; COL4A5-RELATED CONDITION; COL4A5-RELATED DISORDERS
Parent terms: is a X-linked dominant disease; is a Alport syndrome; is a Deafness
